# Aase Smith syndrome 2

Organism: Homo sapiens
Source: Enrichr library DisGeNET
Set type: genes associated with a disease
Resource: https://www.disgenet.org

Genes (19):
RPL5, RPS28, RPS7, GATA1, RPL15, TSR2, RPS24, RPL35, RPS10, RPL11, RPS29, RPS27, RPL27, RPS19, RPL18, RPS17, RPL35A, RPL26, RPS26
